Organism: Xenopus tropicalis
Source: Alliance of Genome Resources disease annotations
Evidence codes: IEA electronic annotation

Associated genes (1):
- gfi1b (growth factor independent 1B transcription repressor): implicated via orthology, IEA based on GFI1B (Hsa)

Disease: platelet-type bleeding disorder 17
A blood platelet disease characterized by autosomal dominant inheritance of increased bleeding tendency, gray platelets, thrombocytopenia, thrombasthenia, abnormal megakaryocytes, decreased or absent alpha-granules in platelets, and myelofibrosis that has material basis in heterozygous mutation in the GFI1B gene on chromosome 9q34.
Identifier: DOID:0111049
Synonyms: BDPLT17; GFI1B-RELATED CONDITION; hereditary thrombasthenia-thrombocytopenia
Parent terms: is a autosomal dominant disease; is a thrombocytopenia; is a blood platelet disease; is a Inherited Blood Coagulation Disease
